Organism: Homo sapiens
Source: DISEASES (Jensen lab), knowledge channel; confidence from 1 to 5

Genes annotated directly: confidence 5, MedlinePlus (45):
MTHFR, ERBB3, IL1B, KLRK1, TSBP1, HLA-DMB, PTPN22, IL2, NOTCH4, LTA, HSPA1B, NOS3, AIRE, ICOS, CYP27B1, IFNG, CTLA4, IKZF4, HLA-DQA1, TLR1, ULBP3, MIF, MICA, IL16, IL2RA,
IL1RN, CLEC16A, STX17, FLG, HLA-DRB5, BTNL2, HLA-DQB2, HLA-DRB1, HLA-C, HLA-A, HLA-DRA, TRAF1, HLA-DQA2, CCL2, TNF, IL4, RAET1L, IL13, PRDX5, HLA-DQB1

Term: alopecia areata
An autoimmune disease resulting in the loss of hair on the scalp and elsewhere on the body initially causing bald spots.
Identifier: DOID:986
Synonyms: alopecia circumscripta; circumscribed alopecia
Parent terms: is a autoimmune disease of skin and connective tissue; is a alopecia
